adrenomedullin receptor binding
Danio rerio, Gene Ontology annotations

Binding to an adrenomedullin receptor.

Identifier: GO:0031700
Parent terms: is a G protein-coupled receptor binding
Aspect: molecular function
Evidence codes: IBA biological aspect of ancestor

Genes annotated directly (2):
- adma (adrenomedullin a): enables, IBA
- admb (adrenomedullin b): enables, IBA
